Gene list: Adenocarcinoma_cell
Species: Homo sapiens
Database: Enrichr library Jensen TISSUES
Set type: genes or proteins expressed in a tissue or cell type
Resource: http://tissues.jensenlab.org/

Genes (22):
- PLAAT2 (phospholipase A and acyltransferase 2)
- RMND1 (required for meiotic nuclear division 1 homolog)
- HIF1AN (hypoxia inducible factor 1 subunit alpha inhibitor)
- TRMT10C (tRNA methyltransferase 10C, mitochondrial RNase P subunit)
- ODR4 (odr-4 GPCR localization factor homolog)
- CDC37L1 (cell division cycle 37 like 1, HSP90 cochaperone)
- C2orf42 (chromosome 2 open reading frame 42)
- FAM120C (family with sequence similarity 120 member C)
- TMEM184A (transmembrane protein 184A)
- ECD (ecdysoneless cell cycle regulator)
- PIGT (phosphatidylinositol glycan anchor biosynthesis class T)
- ZSCAN32 (zinc finger and SCAN domain containing 32)
- TMEM161A (transmembrane protein 161A)
- RPP30 (ribonuclease P/MRP subunit p30)
- C1orf56 (chromosome 1 open reading frame 56)
- DEPDC1 (DEP domain containing 1)
- PIH1D1 (PIH1 domain containing 1)
- ARPIN (actin related protein 2/3 complex inhibitor)
- SLC48A1 (solute carrier family 48 member 1)
- TESC (tescalcin)
- MED29 (mediator complex subunit 29)
- WRAP73 (WD repeat containing, antisense to TP73)
